# negative regulation of extrinsic apoptotic signaling pathway in absence of ligand

Organism: Macaca mulatta
Source: Gene Ontology annotations
Aspect: biological process
Evidence codes: IEA electronic annotation; ISS sequence or structural similarity

Any process that stops, prevents or reduces the frequency, rate or extent of extrinsic apoptotic signaling pathway in absence of ligand.

Genes annotated directly (1):
- IFI6 (interferon alpha inducible protein 6): involved in, IEA; ISS

Genes annotated directly: involved in, IEA (12):
- CSF2 (colony stimulating factor 2)
- GATA1 (GATA binding protein 1)
- IL1B (interleukin 1 beta)
- KLF4 (KLF transcription factor 4)
- LOC720054 (heat shock 70 kDa protein 1A)
- MAPK7 (mitogen-activated protein kinase 7)
- MCL1 (MCL1 apoptosis regulator, BCL2 family member)
- PF4 (platelet factor 4)
- RIPK1 (receptor interacting serine/threonine kinase 1)
- TERT (telomerase reverse transcriptase)
- TNF (tumor necrosis factor)
- UNC5B (unc-5 netrin receptor B)

Identifier: GO:2001240
Synonyms: negative regulation of extrinsic apoptotic signalling pathway in absence of ligand
Parent terms: is a negative regulation of signal transduction in absence of ligand; is a negative regulation of extrinsic apoptotic signaling pathway; is a regulation of extrinsic apoptotic signaling pathway in absence of ligand
Regulates: negatively regulates extrinsic apoptotic signaling pathway in absence of ligand
